Intellectual disability (part 5 of 6)
Homo sapiens, Human Phenotype Ontology gene annotations

The term intellectual disability or intellectual developmental disorder is used to describe significantly sub-average intellectual and adaptive functioning based on clinical assessment and as measured by individually administered, appropriately normed, standardized and validated tests of intellectual functioning and adaptive behavior, with onset during the developmental period from infancy through adolescence.

Identifier: HP:0001249
Synonyms: Mental deficiency; Mental retardation; Mental retardation, nonspecific; Mental-retardation; Nonprogressive intellectual disability; Nonprogressive mental retardation
Parent terms: is a Abnormality of mental function; is a Neurodevelopmental abnormality
Child terms with annotated genes: Mild intellectual disability (409); Profound intellectual disability (117); Moderate intellectual disability (213); Borderline intellectual disability (31); Severe intellectual disability (414)
Further genes annotated only to more specific terms: 374

Genes with this phenotype in their diseases, continued:
- ARSA: metachromatic leukodystrophy, juvenile form (OMIM:250100)
- NCDN: neurodevelopmental disorder with infantile epileptic spasms (OMIM:619373, 2/2)
- PISD: Liberfarb syndrome (OMIM:618889)
- FREM2: Fraser syndrome (ORPHA:2052, occasional)
- PI4KA (phosphatidylinositol 4-kinase alpha): Bilateral perisylvian polymicrogyria (ORPHA:98889, frequent); Gastrointestinal Defects and Immunodeficiency Syndrome 2 (OMIM:619708, 6/6)
- FERRY3: intellectual developmental disorder, autosomal recessive 66 (OMIM:618221, 13/13)
- TWIST2: Barber-Say syndrome (OMIM:209885, 1/12)
- GGT1: gamma-glutamyl transpeptidase deficiency (OMIM:231950, 2/2); Gamma-glutamyl transpeptidase deficiency (ORPHA:33573, very frequent)
- PIK3CD (phosphatidylinositol-4,5-bisphosphate 3-kinase catalytic subunit delta): Combined immunodeficiency with facio-oculo-skeletal anomalies (ORPHA:221139, frequent)
- EXOSC5: cerebellar ataxia, brain abnormalities, and cardiac conduction defects (OMIM:619576, 3/3)
- TAF8: neurodevelopmental disorder with severe motor impairment, absent language, cerebral hypomyelination, and brain atrophy (OMIM:619972, 1/1)
- UBE2A: intellectual developmental disorder, X-linked, syndromic, Nascimento type (OMIM:300860, 4/4)
- SEMA3E: CHARGE syndrome (ORPHA:138, frequent)
- ZNF292: intellectual developmental disorder, autosomal dominant 64 (OMIM:619188)
- DARS2: Leukoencephalopathy with brain stem and spinal cord involvement-high lactate syndrome (ORPHA:137898, very rare)
- LMBRD1: Methylmalonic acidemia with homocystinuria type cblF (ORPHA:79284, frequent)
- SMPD1: Niemann-Pick disease type A (OMIM:257200); Chronic visceral acid sphingomyelinase deficiency (ORPHA:77293, very rare); Chronic neurovisceral acid sphingomyelinase deficiency (ORPHA:618891, occasional)
- DLL3: Autosomal recessive spondylocostal dysostosis (ORPHA:2311, occasional)
- EMILIN1: neuronopathy, distal hereditary motor, autosomal dominant 10 (OMIM:620080, 2/4)
- PEX7: rhizomelic chondrodysplasia punctata type 1 (OMIM:215100); peroxisome biogenesis disorder 9B (OMIM:614879)
- ARL6: Bardet-Biedl syndrome 3 (OMIM:600151, 13/19); Bardet-Biedl syndrome 1 (OMIM:209900, 26/33); Bardet-Biedl syndrome (ORPHA:110, occasional)
- FANCC: Fanconi anemia (ORPHA:84, frequent); Fanconi anemia complementation group C (OMIM:227645)
- OFD1: Orofaciodigital syndrome type 1 (ORPHA:2750, frequent); Orofaciodigital syndrome type 6 (ORPHA:2754, frequent); orofaciodigital syndrome I (OMIM:311200, 2/7); 1 more
- SUCLA2: Mitochondrial DNA depletion syndrome, encephalomyopathic form with methylmalonic aciduria (ORPHA:1933, very frequent); mitochondrial DNA depletion syndrome, encephalomyopathic form with methylmalonic aciduria (OMIM:612073)
- HHAT: Chondrodysplasia-difference of sex development syndrome (ORPHA:1422, very frequent)
- SALL1: Townes-Brocks syndrome 1 (OMIM:107480); Townes-Brocks syndrome (ORPHA:857, occasional)
- CSF1R (colony stimulating factor 1 receptor): brain abnormalities, neurodegeneration, and dysosteosclerosis (OMIM:618476, 1/4)
- BBS12: Bardet-Biedl syndrome (ORPHA:110, occasional)
- AHSG: Alopecia-intellectual disability syndrome (ORPHA:2850, very frequent)
- PIBF1: Isolated Joubert syndrome (ORPHA:475, very frequent)
- FAM177A1: neurodevelopmental disorder with white matter abnormalities and gait disturbance (OMIM:621152, 8/8)
- LHX4: Pituitary stalk interruption syndrome (ORPHA:95496, occasional)
- CC2D2A (coiled-coil and C2 domain containing 2A): Joubert syndrome with oculorenal defect (ORPHA:2318, very frequent); COACH Syndrome 2 (OMIM:619111, 1/1); Joubert syndrome 9 (OMIM:612285, 20/20)
- MESP2: Autosomal recessive spondylocostal dysostosis (ORPHA:2311, occasional)
- SRCAP: developmental delay, hypotonia, musculoskeletal defects, and behavioral abnormalities (OMIM:619595, 22/29); Floating-Harbor syndrome (OMIM:136140, 7/14)
- IQCB1: Leber congenital amaurosis (ORPHA:65, occasional)
- LYST: Attenuated Chédiak-Higashi syndrome (ORPHA:352723, very frequent); Chediak-Higashi syndrome (OMIM:214500); Chédiak-Higashi syndrome (ORPHA:167, occasional)
- ARG1 (arginase 1): arginase deficiency (OMIM:207800)
- RBBP8: Seckel syndrome (ORPHA:808, very frequent); Jawad syndrome (OMIM:251255, 7/7)
- NEMF: intellectual developmental disorder with speech delay and axonal peripheral neuropathy (OMIM:619099, 7/9)
- FOXP1: intellectual disability-severe speech delay-mild dysmorphism syndrome (OMIM:613670, 3/3)
- CLN5: neuronal ceroid lipofuscinosis 5 (OMIM:256731)
- CDC42: Takenouchi-Kosaki syndrome (OMIM:616737); Takenouchi-Kosaki syndrome (ORPHA:487796, frequent)
- NOS3: Moyamoya Disease 8 (OMIM:621469, 1/1)
- DGCR6 (DiGeorge syndrome critical region gene 6): velocardiofacial syndrome (OMIM:192430, 31/38)
- CYP27A1: cerebrotendinous xanthomatosis (OMIM:213700); Cerebrotendinous xanthomatosis (ORPHA:909, frequent)
- ANK1: 8p11.2 deletion syndrome (ORPHA:251066, very frequent)
- IRF2BPL: neurodevelopmental disorder with regression, abnormal movements, loss of speech, and seizures (OMIM:618088, 7/7)
- ALX3: frontorhiny (OMIM:136760)
- PHOX2B: Haddad syndrome (ORPHA:99803, frequent)
- RAD51: Fanconi anemia (ORPHA:84, frequent); Fanconi anemia complementation group R (OMIM:617244, 1/1)
- SLC16A1: ketoacidosis due to monocarboxylate transporter-1 deficiency (OMIM:616095, 3/9)
- HK1: neurodevelopmental disorder with visual defects and brain anomalies (OMIM:618547, 5/5)
- HYLS1: Isolated Joubert syndrome (ORPHA:475, very frequent)
- BCKDK: branched-chain keto acid dehydrogenase kinase deficiency (OMIM:614923, 22/22)
- OXR1: isolated cerebellar hypoplasia/agenesis (OMIM:213000, 5/5)
- WAC: Facial dysmorphism-developmental delay-behavioral abnormalities syndrome due to 10p11.21p12.31 microdeletion (ORPHA:284169, very frequent); Facial dysmorphism-developmental delay-behavioral abnormalities syndrome due to WAC point mutation (ORPHA:466950, very frequent)
- GLRA1: Hereditary hyperekplexia (ORPHA:3197, occasional)
- DLL1: Septopreoptic holoprosencephaly (ORPHA:280195, frequent); neurodevelopmental disorder with nonspecific brain abnormalities and with or without seizures (OMIM:618709); Semilobar holoprosencephaly (ORPHA:220386, frequent); 4 more
- ESCO2: Juberg-Hayward syndrome (ORPHA:2319, frequent); Roberts-SC phocomelia syndrome (OMIM:268300); Juberg-Hayward Syndrome (OMIM:216100); 1 more
- GBE1: Adult polyglucosan body disease (ORPHA:206583, very frequent)
- GABRA2: Non-specific early-onset epileptic encephalopathy (ORPHA:442835, frequent)
- CFAP418: Bardet-Biedl syndrome (ORPHA:110, occasional)
- KIAA0586: Isolated Joubert syndrome (ORPHA:475, very frequent)
- CCBE1: Hennekam lymphangiectasia-lymphedema syndrome 1 (OMIM:235510); Hennekam syndrome (ORPHA:2136, very frequent)
- KMT2A: Wiedemann-Steiner syndrome (ORPHA:319182, occasional); Wiedemann-Steiner syndrome (OMIM:605130, 6/6)
- NSD1: Sotos syndrome (OMIM:117550, 2/3); Weaver syndrome (ORPHA:3447, very frequent); 5q35 microduplication syndrome (ORPHA:228415, very frequent)
- CNKSR2: Non-specific early-onset epileptic encephalopathy (ORPHA:442835, frequent); intellectual developmental disorder, X-linked, syndromic, Houge type (OMIM:301008, 3/3)
- ERCC5: Xeroderma pigmentosum-Cockayne syndrome complex (ORPHA:220295, very frequent); Xeroderma pigmentosum (ORPHA:910, very frequent)
- NLGN4X (neuroligin 4 X-linked): autism (OMIM:209850)
- CEP152: Seckel syndrome (ORPHA:808, very frequent); Seckel syndrome 5 (OMIM:613823, 8/8)
- TRMT10A: Primary microcephaly-mild intellectual disability-young-onset diabetes syndrome (ORPHA:391408, very frequent); microcephaly, short stature, and impaired glucose metabolism 1 (OMIM:616033, 6/6)
- MSX2: Enlarged parietal foramina (ORPHA:60015, very rare)
- NUP85: Seckel syndrome (ORPHA:808, very frequent)
- PRICKLE1: Progressive myoclonic epilepsy type 1 (ORPHA:308, occasional)
- CCDC28B: Bardet-Biedl syndrome 1 (OMIM:209900, 26/33)
- DIS3L2: Perlman syndrome (ORPHA:2849, very frequent)
- GABBR2: Non-specific early-onset epileptic encephalopathy (ORPHA:442835, frequent); Atypical Rett syndrome (ORPHA:3095, very frequent); neurodevelopmental disorder with poor language and loss of hand skills (OMIM:617903); 1 more
- GRM7: Early infantile developmental and epileptic encephalopathy (ORPHA:1934, very frequent); neurodevelopmental disorder with seizures, hypotonia, and brain imaging abnormalities (OMIM:618922, 11/11)
- LGI3: intellectual developmental disorder with muscle tone abnormalities and distal skeletal defects (OMIM:620007, 13/13)
- MAN2B1: Alpha-mannosidosis, infantile form (ORPHA:309282, very frequent); alpha-mannosidosis (OMIM:248500)
- HYCC1: leukodystrophy, hypomyelinating, 5 (OMIM:610532, 10/10)
- RAD51C: Fanconi anemia (ORPHA:84, frequent)
- GLDC: glycine encephalopathy 1 (OMIM:605899)
- C2CD3: Orofaciodigital syndrome type 14 (ORPHA:434179, frequent)
- SLC35A3: autism spectrum disorder - epilepsy - arthrogryposis syndrome (OMIM:615553, 5/8)
- SLC12A6: Corpus callosum agenesis-neuronopathy syndrome (ORPHA:1496, very frequent); agenesis of the corpus callosum with peripheral neuropathy (OMIM:218000)
- RNF125: Tenorio syndrome (OMIM:616260, 5/6)
- THOC6: THOC6-related developmental delay-microcephaly-facial dysmorphism syndrome (OMIM:613680, 4/4)
- EFNB1 (ephrin B1): Craniofrontonasal dysplasia (ORPHA:1520, frequent)
- PACS2: Non-specific early-onset epileptic encephalopathy (ORPHA:442835, frequent); developmental and epileptic encephalopathy, 66 (OMIM:618067, 14/14)
- POLG: Mitochondrial neurogastrointestinal encephalomyopathy (ORPHA:298, occasional); mitochondrial DNA depletion syndrome 1 (OMIM:603041, 1/35)
- GNAO1: Early infantile developmental and epileptic encephalopathy (ORPHA:1934, very frequent)
- MBOAT7: intellectual developmental disorder, autosomal recessive 57 (OMIM:617188, 16/16)
- POLR3B: leukodystrophy, hypomyelinating, 8, with or without oligodontia and/or hypogonadotropic hypogonadism (OMIM:614381, 4/4); Charcot-Marie-Tooth disease, demyelinating, IIA 1I (OMIM:619742, 5/6)
- KIF21A: Congenital fibrosis of extraocular muscles (ORPHA:45358, occasional)
- HGSNAT: mucopolysaccharidosis type 3C (OMIM:252930, 7/11)
- CTCF: CTCF-related neurodevelopmental disorder (OMIM:615502, 56/56); CTCF-related neurodevelopmental disorder (ORPHA:363611, frequent)
- DDB1: White-Kernohan syndrome (OMIM:619426, 8/8)
- ITGA7: congenital muscular dystrophy due to integrin alpha-7 deficiency (OMIM:613204, 1/3)
- GJA8: chromosome 1q21.1 deletion syndrome (OMIM:612474)
- SMARCC2: Coffin-Siris syndrome 8 (OMIM:618362, 5/5)
- HACE1 (HECT domain and ankyrin repeat containing E3 ubiquitin protein ligase 1): Spastic paraplegia-severe developmental delay-epilepsy syndrome (ORPHA:464282, frequent); spastic paraplegia-severe developmental delay-epilepsy syndrome (OMIM:616756)
- ZIC2: Septopreoptic holoprosencephaly (ORPHA:280195, frequent); Semilobar holoprosencephaly (ORPHA:220386, frequent); Microform holoprosencephaly (ORPHA:280200, frequent); 4 more
- GPC4: Simpson-Golabi-Behmel syndrome (ORPHA:373, occasional); Keipert syndrome (OMIM:301026, 8/10)
- NBN: Nijmegen breakage syndrome (OMIM:251260)
- PARS2 (prolyl-tRNA synthetase 2, mitochondrial): Non-specific early-onset epileptic encephalopathy (ORPHA:442835, frequent)
- IFT172: short-rib thoracic dysplasia 10 with or without polydactyly (OMIM:615630); Bardet-Biedl syndrome (ORPHA:110, occasional)
- MYO5A: Griscelli syndrome type 1 (ORPHA:79476, frequent); Neuroectodermal melanolysosomal disease (ORPHA:33445, very frequent); Griscelli syndrome type 1 (OMIM:214450)
- ZIC1: structural brain anomalies with impaired intellectual development and craniosynostosis (OMIM:618736, 9/9); Isolated Dandy-Walker malformation (ORPHA:217, occasional); Non-syndromic bicoronal craniosynostosis (ORPHA:35099, occasional)
- GUSB: mucopolysaccharidosis type 7 (OMIM:253220, 25/30); Mucopolysaccharidosis type 7 (ORPHA:584, very frequent)
- CASK: Early infantile developmental and epileptic encephalopathy (ORPHA:1934, very frequent); FG syndrome 4 (OMIM:300422)
- PRODH2: hydroxyprolinemia (OMIM:237000)
- BRWD3: intellectual developmental disorder, X-linked 93 (OMIM:300659, 2/2)
- NKX2-5 (NK2 homeobox 5): hypothyroidism, congenital, nongoitrous, 5 (OMIM:225250)
- IMPDH1: Leber congenital amaurosis (ORPHA:65, occasional)
- TK2: mitochondrial DNA depletion syndrome, myopathic form (OMIM:609560)
- DNA2: Seckel syndrome (ORPHA:808, very frequent); Seckel syndrome 8 (OMIM:615807, 2/2)
- TENM3: microphthalmia, isolated, with coloboma 9 (OMIM:615145)
- RSRC1 (arginine and serine rich coiled-coil 1): intellectual developmental disorder, autosomal recessive 70 (OMIM:618402, 8/8)
- DNAJC30: Williams syndrome (ORPHA:904, very frequent)
- SATB1 (SATB homeobox 1): developmental delay with dysmorphic facies and dental anomalies (OMIM:619228, 28/31); KOHLSCHUTTER-TONZ SYNDROME-LIKE (OMIM:619229)
- MRPS2: combined oxidative phosphorylation deficiency 36 (OMIM:617950, 2/2)
- VPS33B: Arthrogryposis-renal dysfunction-cholestasis syndrome (ORPHA:2697, frequent)
- SETD5: intellectual disability-facial dysmorphism syndrome due to SETD5 haploinsufficiency (OMIM:615761, 7/7)
- TMEM270 (transmembrane protein 270): Williams syndrome (ORPHA:904, very frequent)
- SVBP: neurodevelopmental disorder with ataxia, hypotonia, and microcephaly (OMIM:618569, 8/8)
- IKBKG: incontinentia pigmenti (OMIM:308300); Incontinentia pigmenti (ORPHA:464, occasional)
- NPHP1: Joubert syndrome with renal defect (ORPHA:220497, very frequent); Senior-Loken syndrome 1 (OMIM:266900, 1/8); Bardet-Biedl syndrome (ORPHA:110, occasional)
- MTOR: Macrocephaly-intellectual disability-neurodevelopmental disorder-small thorax syndrome (ORPHA:457485, very frequent); Focal Cortical Dysplasia of Taylor (OMIM:607341); macrocephaly-intellectual disability-neurodevelopmental disorder-small thorax syndrome (OMIM:616638, 4/4)
- SHH: Septopreoptic holoprosencephaly (ORPHA:280195, frequent); holoprosencephaly 3 (OMIM:142945); Semilobar holoprosencephaly (ORPHA:220386, frequent); 4 more
- WDPCP: Bardet-Biedl syndrome (ORPHA:110, occasional)
- DHCR7: Smith-Lemli-Opitz syndrome (ORPHA:818, very frequent); Smith-Lemli-Opitz syndrome (OMIM:270400, 1/3)
- CNNM2: hypomagnesemia, seizures, and impaired intellectual development 1 (OMIM:616418, 6/6)
- NPRL2: Familial focal epilepsy with variable foci (ORPHA:98820, occasional)
- KCNA1: Early infantile developmental and epileptic encephalopathy (ORPHA:1934, very frequent)
- SEC24C: 22q11.2 deletion syndrome (ORPHA:567, occasional)
- COG8: COG8-CDG (ORPHA:95428, frequent); COG8-congenital disorder of glycosylation (OMIM:611182, 1/1)
- DCC: gaze palsy, familial horizontal, with progressive scoliosis, 2 (OMIM:617542, 3/4)
- BCL11A: Dias-Logan syndrome (OMIM:617101, 10/10)
- TPO: Familial thyroid dyshormonogenesis (ORPHA:95716, occasional)
- FA2H: Autosomal recessive spastic paraplegia type 35 (ORPHA:171629, frequent); hereditary spastic paraplegia 35 (OMIM:612319)
- BCL11B: immunodeficiency 49 (OMIM:617237, 1/1); intellectual developmental disorder with speech delay, dysmorphic facies, and t-cell abnormalities (OMIM:618092, 12/12)
- ATRIP: Seckel syndrome (ORPHA:808, very frequent)
- PTRH2: neurologic, endocrine, and pancreatic disease, multisystem, infantile-onset 1 (OMIM:616263)
- MPI (mannose phosphate isomerase): MPI-CDG (ORPHA:79319)
- SCN4A (sodium voltage-gated channel alpha subunit 4): Myotonia permanens (ORPHA:99735, occasional)
- PHIP: PHIP-related behavioral problems-intellectual disability-obesity-dysmorphic features syndrome (ORPHA:589905, very frequent); PHIP-related behavioral problems-intellectual disability-obesity-dysmorphic features syndrome (OMIM:617991, 3/3)
- PDPN: 1p36 deletion syndrome (ORPHA:1606, very frequent)
- EXT1: Trichorhinophalangeal syndrome type 2 (ORPHA:502, frequent)
- DGCR2: velocardiofacial syndrome (OMIM:192430, 31/38)
- MED12L: Nizon-Isidor syndrome (OMIM:618872, 7/7)
- SET: intellectual developmental disorder, autosomal dominant 58 (OMIM:618106)
- ZC3H14: intellectual developmental disorder, autosomal recessive 56 (OMIM:617125, 6/6)
- CSNK2B: Poirier-Bienvenu neurodevelopmental syndrome (OMIM:618732, 2/2)
- NEXMIF: X-linked intellectual disability, Cantagrel type (ORPHA:85277, very frequent); Epilepsy with myoclonic-atonic seizures (ORPHA:1942, frequent); X-linked intellectual disability, Cantagrel type (OMIM:300912, 7/7)
- KCNN2: neurodevelopmental disorder with or without variable movement or behavioral abnormalities (OMIM:619725, 9/9)
- HDAC4: 2q37 microdeletion syndrome (ORPHA:1001, very frequent); 2q37 microdeletion syndrome (OMIM:600430)
- RTEL1: Hoyeraal-Hreidarsson syndrome (ORPHA:3322, very frequent)
- GRIP1: Fraser syndrome (ORPHA:2052, occasional)
- CHST14: Ehlers-Danlos syndrome, musculocontractural type 1 (OMIM:601776, occasional)
- GRIA1: intellectual developmental disorder, autosomal dominant 67 (OMIM:619927, 8/8)
- SOX4: Coffin-Siris syndrome 10 (OMIM:618506, 4/4)
- OSGEP: Galloway-Mowat syndrome 3 (OMIM:617729)
- PAX3: Waardenburg syndrome type 3 (OMIM:148820); Waardenburg syndrome type 3 (ORPHA:896, occasional)
- LIG3: Mitochondrial neurogastrointestinal encephalomyopathy (ORPHA:298, occasional)
- SLC4A4: autosomal recessive proximal renal tubular acidosis (OMIM:604278, 3/3)
- MKKS: McKusick-Kaufman syndrome (ORPHA:2473, occasional); Bardet-Biedl syndrome (ORPHA:110, occasional); Bardet-Biedl syndrome 6 (OMIM:605231, 6/7)
- HDAC8 (histone deacetylase 8): Cornelia de Lange syndrome 5 (OMIM:300882); Wilson-Turner syndrome (ORPHA:3459, very frequent); Cornelia de Lange syndrome (ORPHA:199, very frequent)
- SLC26A4: Pendred syndrome (OMIM:274600); Pendred syndrome (ORPHA:705, occasional)
- FBXO11: intellectual developmental disorder with dysmorphic facies and behavioral abnormalities (OMIM:618089, 20/20)
- PSPH: PSPH deficiency (OMIM:614023, 7/7)
- PLP1: Spastic paraplegia type 2 (ORPHA:99015, frequent); Pelizaeus-Merzbacher spectrum disorder (OMIM:312080, 5/5); hereditary spastic paraplegia 2 (OMIM:312920)
- SLC5A7: congenital myasthenic syndrome 20 (OMIM:617143, 3/5)
- ZNF142: neurodevelopmental disorder with impaired speech and hyperkinetic movements (OMIM:618425, 6/7)
- SMOC1: microphthalmia with limb anomalies (OMIM:206920)
- TRAF7: cardiac, facial, and digital anomalies with developmental delay (OMIM:618164, 23/42)
- PRDM16 (PR/SET domain 16): 1p36 deletion syndrome (ORPHA:1606, very frequent)
- CPAP: Seckel syndrome (ORPHA:808, very frequent)
- MMUT: Vitamin B12-unresponsive methylmalonic acidemia type mut0 (ORPHA:289916, frequent); Vitamin B12-unresponsive methylmalonic acidemia type mut- (ORPHA:79312, frequent)
- GDI1: intellectual developmental disorder, X-linked 41 (OMIM:300849, 9/9)
- GATM: AGAT deficiency (OMIM:612718, 2/2)
- MAOA (monoamine oxidase A): Brunner syndrome (OMIM:300615)
- SRPX2: Rolandic epilepsy-speech dyspraxia syndrome (ORPHA:163721, frequent); Bilateral perisylvian polymicrogyria (ORPHA:98889, frequent)
- FLVCR1: Posterior column ataxia-retinitis pigmentosa syndrome (ORPHA:88628, frequent); posterior column ataxia-retinitis pigmentosa syndrome (OMIM:609033, occasional)
- GSS: congenital nonspherocytic hemolytic anemia 6 (OMIM:231900, 2/4); glutathione synthetase deficiency with 5-oxoprolinuria (OMIM:266130)
- BBS7: Bardet-Biedl syndrome 7 (OMIM:615984, 6/6); Bardet-Biedl syndrome (ORPHA:110, occasional)
- CASZ1: 1p36 deletion syndrome (ORPHA:1606, very frequent)
- SLC32A1: Early infantile developmental and epileptic encephalopathy (ORPHA:1934, very frequent); developmental and epileptic encephalopathy 114 (OMIM:620774, 4/4)
- NANS: spondyloepimetaphyseal dysplasia, Genevieve type (OMIM:610442)
- LBR: Pelger-Huet anomaly (OMIM:169400, 4/12)
- BUB1: Mosaic variegated aneuploidy syndrome (ORPHA:1052, frequent); microcephaly 30, primary, autosomal recessive (OMIM:620183, 1/1)
- LRRK1: osteosclerotic metaphyseal dysplasia (OMIM:615198, occasional)
- MMP14: Multicentric osteolysis-nodulosis-arthropathy spectrum (ORPHA:371428, occasional)
- EIF4H: Williams syndrome (ORPHA:904, very frequent)
- PRKCZ: 1p36 deletion syndrome (ORPHA:1606, very frequent)
- PUF60: Intellectual disability-cardiac anomalies-short stature-joint laxity syndrome (ORPHA:508498, very frequent)
- EFTUD2: Mandibulofacial dysostosis-microcephaly syndrome (ORPHA:79113, very frequent)
- SLC35A2: SLC35A2-congenital disorder of glycosylation (OMIM:300896, 3/4); SLC35A2-CDG (ORPHA:356961, very frequent)
- DEAF1: intellectual disability, autosomal dominant 24 (OMIM:615828, 4/4); Intellectual disability-epilepsy-extrapyramidal syndrome (ORPHA:468620, very frequent); intellectual disability-epilepsy-extrapyramidal syndrome (OMIM:617171, 3/3)
- COASY (Coenzyme A synthase): neurodegeneration with brain iron accumulation 6 (OMIM:615643, 2/2)
- TCF4: Pitt-Hopkins syndrome (ORPHA:2896, very frequent); Pitt-Hopkins syndrome (OMIM:610954)
- DAG1: autosomal recessive limb-girdle muscular dystrophy type 2P (OMIM:613818, 1/1); Walker-Warburg syndrome (ORPHA:899, very frequent)
- VPS13B: Cohen syndrome (ORPHA:193, very frequent); Cohen syndrome (OMIM:216550, 2/2)
- TCF12: Non-syndromic bicoronal craniosynostosis (ORPHA:35099, occasional); hypogonadotropic hypogonadism 26 with or without anosmia (OMIM:619718, 1/12)
- GLB1: GM1 gangliosidosis type 1 (OMIM:230500, 119/119); GM1 gangliosidosis type 1 (ORPHA:79255, very frequent)
- TMTC3: lissencephaly 8 (OMIM:617255, 9/9)
- PTPA: Parkinson's disease 25 (OMIM:620482, 4/4)
- JKAMP: neurodevelopmental disorder with seizures and impaired intellectual and language development (OMIM:621533, 11/11)
- B9D2: Isolated Joubert syndrome (ORPHA:475, very frequent)
- PRDM13 (PR/SET domain 13): cerebellar dysfunction, impaired intellectual development, and hypogonadotropic hypogonadism (OMIM:619761, 3/3)
- XPNPEP3: nephronophthisis-like nephropathy 1 (OMIM:613159, 2/5)
- RLIM: intellectual disability, X-linked 61 (OMIM:300978, 4/4)
- MN1: CEBALID syndrome (OMIM:618774, 16/17)
- PRPH2: Leber congenital amaurosis (ORPHA:65, occasional)
- HBA2: Alpha-thalassemia-intellectual disability syndrome linked to chromosome 16 (ORPHA:98791, very frequent)
- NONO: intellectual developmental disorder, X-linked, syndromic 34 (OMIM:300967, 11/11)
- CNTN2: Familial adult myoclonic epilepsy (ORPHA:86814, occasional)
- FGF12: Non-specific early-onset epileptic encephalopathy (ORPHA:442835, frequent)
- STRADA: polyhydramnios, megalencephaly, and symptomatic epilepsy (OMIM:611087)
- MYSM1: Congenital progressive bone marrow failure-B-cell immunodeficiency-skeletal dysplasia syndrome (ORPHA:508542, frequent)
- PDE10A: striatal degeneration, autosomal dominant 2 (OMIM:616922)
- SNRPN: autism (OMIM:209850)
- FZR1 (fizzy and cell division cycle 20 related 1): Non-specific early-onset epileptic encephalopathy (ORPHA:442835, frequent)
- MPDZ: hydrocephalus, nonsyndromic, autosomal recessive 2 (OMIM:615219)
- NAGA: Alpha-N-acetylgalactosaminidase deficiency type 3 (ORPHA:79281, very frequent)
- PIDD1: intellectual developmental disorder, autosomal recessive 75, with neuropsychiatric features and variant lissencephaly (OMIM:619827, 11/12)
- MLXIPL: Williams-Beuren syndrome (OMIM:194050, frequent)
- USP45: Leber congenital amaurosis (ORPHA:65, occasional)
- PAX2: renal coloboma syndrome (OMIM:120330)
- NPRL3: Familial focal epilepsy with variable foci (ORPHA:98820, occasional)
- FANCE: Fanconi anemia (ORPHA:84, frequent); Fanconi anemia complementation group E (OMIM:600901)
- NSDHL: CK syndrome (OMIM:300831); CK syndrome (ORPHA:251383, very frequent)
- MARS1: trichothiodystrophy 9, nonphotosensitive (OMIM:619692, 1/1)
- GBA2: hereditary spastic paraplegia 46 (OMIM:614409, occasional)
- PSMC3: Ebstein-Bezieau neurodevelopmental syndrome (OMIM:621539, 16/18)
- SNORD116-1: Prader-Willi syndrome (OMIM:176270, 12/12)
- TUBGCP4: Autosomal recessive chorioretinopathy-microcephaly syndrome (ORPHA:2518, frequent)
- ARID1A: intellectual disability, autosomal dominant 14 (OMIM:614607, 1/1)
- HNRNPA2B1: Inclusion body myopathy with Paget disease of bone and frontotemporal dementia (ORPHA:52430, occasional)
- TBC1D7: macrocephaly/megalencephaly syndrome, autosomal recessive (OMIM:248000); Isolated megalencephaly (ORPHA:2477, very frequent)
- PRKRA: Dystonia 16 (ORPHA:210571, very rare)
- NUS1: intellectual developmental disorder, autosomal dominant 55, with seizures (OMIM:617831, 5/5); Non-specific early-onset epileptic encephalopathy (ORPHA:442835, frequent)
- PTCH1: Gorlin syndrome (ORPHA:377, occasional); basal cell nevus syndrome 1 (OMIM:109400, occasional); Septopreoptic holoprosencephaly (ORPHA:280195, frequent); 6 more
- MTRFR: hereditary spastic paraplegia 55 (OMIM:615035, occasional)
- TET3: Beck-Fahrner syndrome (OMIM:618798, 6/7)
- SOS2: Noonan syndrome (ORPHA:648, occasional)
- IPO8: VISS syndrome (OMIM:619472, 9/19)
- PGAP3: Hyperphosphatasia-intellectual disability syndrome (ORPHA:247262, frequent); hyperphosphatasia with impaired intellectual development syndrome 4 (OMIM:615716)
- FKRP (fukutin related protein): Congenital muscular dystrophy with intellectual disability (ORPHA:370968, very frequent); Congenital muscular dystrophy without intellectual disability (ORPHA:370980); muscular dystrophy-dystroglycanopathy type B5 (OMIM:606612); 1 more
- BBS1: Bardet-Biedl syndrome 1 (OMIM:209900, 26/33); Bardet-Biedl syndrome (ORPHA:110, occasional)
- TOE1: Pontocerebellar hypoplasia type 7 (ORPHA:284339, frequent); pontocerebellar hypoplasia type 7 (OMIM:614969, 9/9)
- PCCB: Propionic acidemia (ORPHA:35, frequent)
- ANK3 (ankyrin 3): intellectual developmental disorder, autosomal recessive 37 (OMIM:615493, 2/2)
- NAA10: Microphthalmia, Lenz type (ORPHA:568, frequent); microphthalmia, syndromic 1 (OMIM:309800, 4/4)
- GPAA1 (glycosylphosphatidylinositol anchor attachment 1): glycosylphosphatidylinositol biosynthesis defect 15 (OMIM:617810)
- PARN: Hoyeraal-Hreidarsson syndrome (ORPHA:3322, very frequent)
- SBDS: Shwachman-Diamond syndrome (ORPHA:811, occasional)
- PTS: 6-pyruvoyl-tetrahydropterin synthase deficiency (ORPHA:13, occasional); BH4-deficient hyperphenylalaninemia A (OMIM:261640)
- AHI1: Joubert syndrome with ocular anomaly (ORPHA:220493, very frequent); Isolated Joubert syndrome (ORPHA:475, very frequent); Joubert syndrome 3 (OMIM:608629, 4/4)
- DNMT3A: Tatton-Brown-Rahman overgrowth syndrome (OMIM:615879, 13/13)
- RANBP2: Familial acute necrotizing encephalopathy (ORPHA:88619, frequent)
- CEP19: Bardet-Biedl syndrome (ORPHA:110, occasional); obesity due to CEP19 deficiency (OMIM:615703, 3/11)
- PLAAT3: lipodystrophy, familial partial, type 9 (OMIM:620683, 3/7)
- B9D1: Isolated Joubert syndrome (ORPHA:475, very frequent); Joubert syndrome 27 (OMIM:617120, 2/2)
- RBM28 (RNA binding motif protein 28): ANE syndrome (ORPHA:157954, frequent); ANE syndrome (OMIM:612079, 5/5)
- ADGRL1: developmental delay, behavioral abnormalities, and neuropsychiatric disorders (OMIM:620065, 5/10)
- RPS19: Diamond-Blackfan anemia 1 (OMIM:105650, 2/55)
- KPTN: macrocephaly-developmental delay syndrome (OMIM:615637, 10/11); Macrocephaly-developmental delay syndrome (ORPHA:397612, frequent)
- HMGB3: X-linked colobomatous microphthalmia-microcephaly-intellectual disability-short stature syndrome (OMIM:300915, 4/4)
- RELN: Epilepsy with auditory features (ORPHA:101046); Lissencephaly syndrome, Norman-Roberts type (ORPHA:89844, very frequent)
- SYNJ1: Atypical juvenile parkinsonism (ORPHA:391411, frequent); Non-specific early-onset epileptic encephalopathy (ORPHA:442835, frequent)
- POLA1: X-linked reticulate pigmentary disorder (OMIM:301220, 2/14); X-linked intellectual disability, van Esch type (OMIM:301030, 9/9)
- CEP290: Leber congenital amaurosis (ORPHA:65, occasional); Joubert syndrome with oculorenal defect (ORPHA:2318, very frequent); Bardet-Biedl syndrome 14 (OMIM:615991, 1/1); 2 more
- MAN2C1: congenital disorder of deglycosylation 2 (OMIM:619775, 3/4)
- ZNF423: Joubert syndrome with oculorenal defect (ORPHA:2318, very frequent)
- KAT6A: autosomal dominant intellectual disability-craniofacial anomalies-cardiac defects syndrome (OMIM:616268, 5/5)
- AGA: Aspartylglucosaminuria (ORPHA:93, very frequent); aspartylglucosaminuria (OMIM:208400)
- SMARCA2: intellectual disability-sparse hair-brachydactyly syndrome (OMIM:601358, 36/36); Nicolaides-Baraitser syndrome (ORPHA:3051, very frequent); blepharophimosis-impaired intellectual development syndrome (OMIM:619293, 14/14)
- MECP2: X-linked intellectual disability-psychosis-macroorchidism syndrome (OMIM:300055, 5/5); autistic disorder (OMIM:300496); Atypical Rett syndrome (ORPHA:3095, very frequent); 1 more
- SON: ZTTK syndrome (ORPHA:500150, obligate); ZTTK syndrome (OMIM:617140, 20/20)
- SLC39A8: SLC39A8-CDG (OMIM:616721, 8/8)
- ALG12: ALG12-CDG (ORPHA:79324, frequent)
- KDM3B: Diets-Jongmans syndrome (OMIM:618846)
- NDE1: NDE1-related microhydranencephaly (OMIM:605013); Lissencephaly syndrome, Norman-Roberts type (ORPHA:89844, very frequent)
- FAT4: van Maldergem syndrome 2 (OMIM:615546); Hennekam syndrome (ORPHA:2136, very frequent)
- KCNK9: Birk-Barel syndrome (OMIM:612292)
- SMC3: Cornelia de Lange syndrome 3 (OMIM:610759, 14/14); Cornelia de Lange syndrome (ORPHA:199, very frequent)
- BICRA: Coffin-Siris syndrome 12 (OMIM:619325, 12/12)
- FBXL3: intellectual disability, short stature, facial anomalies, and joint dislocations (OMIM:606220, 8/8)
- CACNA1C: Timothy syndrome (OMIM:601005, 4/17); neurodevelopmental disorder with hypotonia, language delay, and skeletal defects with or without seizures (OMIM:620029)
- KCNN3: Zimmermann-Laband syndrome 3 (OMIM:618658); Zimmermann-Laband syndrome (ORPHA:3473, frequent)
- NDUFA2: mitochondrial complex I deficiency, nuclear type 13 (OMIM:618235, 1/1)
- RXYLT1: Walker-Warburg syndrome (ORPHA:899, very frequent)
- WDFY3: microcephaly 18, primary, autosomal dominant (OMIM:617520, 10/10)
- ADCY5: Familial dyskinesia and facial myokymia (ORPHA:324588)
- ALKBH8 (alkB homolog 8, tRNA methyltransferase): intellectual developmental disorder, autosomal recessive 71 (OMIM:618504, 7/7)
- CHD7: CHARGE syndrome (ORPHA:138, frequent); CHARGE syndrome (OMIM:214800, 47/47)
- GPR88: chorea, childhood-onset, with psychomotor retardation (OMIM:616939)
- LRP2: Donnai-Barrow syndrome (ORPHA:2143, very frequent)
- KIDINS220 (kinase D interacting substrate 220): spastic paraplegia, intellectual disability, nystagmus, and obesity (OMIM:617296, 3/3); Spastic paraplegia-intellectual disability-nystagmus-obesity syndrome (ORPHA:521390, frequent)
